virulence
Homo sapiens, Harmonizome dataset GeneRIF Biological Term Annotations

The set of specific processes that generate the ability of an organism to cause disease in another. (Gene Ontology, GO_0009405)

Set type: biological term
Association: gene-biological term associations from literature-supported statements describing functions of genes
Measurement: association by literature curation

Genes (55):
- ABL2 (ABL proto-oncogene 2, non-receptor tyrosine kinase)
- APCS (amyloid P component, serum)
- BAHD1 (bromo adjacent homology domain containing 1)
- CAMP (cathelicidin antimicrobial peptide)
- CASP3 (caspase 3)
- CFH (complement factor H)
- CFHR1 (complement factor H related 1)
- CTSB (cathepsin B)
- CTTN (cortactin)
- CXCL8 (C-X-C motif chemokine ligand 8)
- DEFB103B (defensin beta 103B)
- DEFB4A (defensin beta 4A)
- ELANE (elastase, neutrophil expressed)
- FAS (Fas cell surface death receptor)
- FBXO3 (F-box protein 3)
- FCAR (Fc alpha receptor)
- FN1 (fibronectin 1)
- GTF2H1 (general transcription factor IIH subunit 1)
- HLA-G (major histocompatibility complex, class I, G)
- HMOX1 (heme oxygenase 1)
- IFNB1 (interferon beta 1)
- IFNG (interferon gamma)
- IL18 (interleukin 18)
- IL1B (interleukin 1 beta)
- ITGA1 (integrin subunit alpha 1)
- ITGA2 (integrin subunit alpha 2)
- ITGB1 (integrin subunit beta 1)
- LCN2 (lipocalin 2)
- LTF (lactotransferrin)
- MAPK1 (mitogen-activated protein kinase 1)
- MAPK3 (mitogen-activated protein kinase 3)
- MMP9 (matrix metallopeptidase 9)
- MT-ND5 (mitochondrially encoded NADH dehydrogenase 5)
- MUC2 (mucin 2, oligomeric mucus/gel-forming)
- NLRC4 (NLR family CARD domain containing 4)
- NLRP3 (NLR family pyrin domain containing 3)
- NMT1 (N-myristoyltransferase 1)
- NMT2 (N-myristoyltransferase 2)
- NOX1 (NADPH oxidase 1)
- PI3 (peptidase inhibitor 3)
- PLG (plasminogen)
- PON1 (paraoxonase 1)
- PSME3 (proteasome activator subunit 3)
- PYCARD (PYD and CARD domain containing)
- RACK1 (receptor for activated C kinase 1)
- RELA (RELA proto-oncogene, NF-kB subunit)
- RHOA (ras homolog family member A)
- RNASEL (ribonuclease L)
- SMC3 (structural maintenance of chromosomes 3)
- SULT1A1 (sulfotransferase family 1A member 1)
- TLR2 (toll like receptor 2)
- TLR6 (toll like receptor 6)
- TNFSF11 (TNF superfamily member 11)
- VCL (vinculin)
- WFDC2 (WAP four-disulfide core domain 2)
